Transcription factor: zip-2 (Transcription factor zip-2)
Species: Caenorhabditis elegans
Database: TransmiR v3, ChIP-seq

Level 1: binding at a predicted promoter (5):
cel-mir-2221, cel-mir-239a, cel-mir-249, cel-mir-73, cel-mir-74
